combined oxidative phosphorylation deficiency 21
Mus musculus, Alliance of Genome Resources disease annotations

A combined oxidative phosphorylation deficiency characterized either by onset within the first months of life of severe hypotonia, failure to thrive, epilepsy, and early death or by onset after 6 months of life with a milder course and longer survival that has material basis in homozygous or compound heterozygous mutation in the TARS2 gene on chromosome 1q21.2.

Identifier: DOID:0111465
Synonyms: COMBINED OXIDATIVE PHOSPHORYLATION DEFECT TYPE 21; COXPD21
Parent terms: is a autosomal recessive disease; is a combined oxidative phosphorylation deficiency
Evidence codes: IEA electronic annotation

Associated genes (1):
- Tars2 (threonyl-tRNA synthetase 2, mitochondrial (putative)): implicated via orthology, IEA based on TARS2 (Hsa)
